Factor: RPA2 (replication protein A2)
Species: Homo sapiens
Database: ChIP-Atlas target genes
Method: ChIP-seq peaks within 1 kb of the transcription start site, averaged over public experiments; at most 1,000 genes are listed

Genes ranked by mean peak score (85):
- MTRNR2L2 (MT-RNR2 like 2 (pseudogene))
- RGPD2 (RANBP2 like and GRIP domain containing 2)
- RGPD1 (RANBP2 like and GRIP domain containing 1)
- MTRNR2L8 (MT-RNR2 like 8 (pseudogene))
- MTRNR2L9 (MT-RNR2 like 9 (pseudogene))
- MRPL53 (mitochondrial ribosomal protein L53)
- HBB (hemoglobin subunit beta)
- SCAMP3 (secretory carrier membrane protein 3)
- H2BC21 (H2B clustered histone 21)
- H2AC21 (H2A clustered histone 21)
- H2AC20 (H2A clustered histone 20)
- MTRNR2L10 (MT-RNR2 like 10 (pseudogene))
- UBC (ubiquitin C)
- NAT10 (N-acetyltransferase 10)
- FLOT1 (flotillin 1)
- H4C12 (H4 clustered histone 12)
- THOC6 (THO complex subunit 6)
- HCFC1R1 (host cell factor C1 regulator 1)
- KRABD2 (KRAB domain containing 2)
- H4C15 (H4 clustered histone 15)
- H4C14 (H4 clustered histone 14)
- SCRIB (scribble planar cell polarity protein)
- MRPL24 (mitochondrial ribosomal protein L24)
- CD68 (CD68 molecule)
- COX18 (cytochrome c oxidase assembly factor COX18)
- SYCE2 (synaptonemal complex central element protein 2)
- TTC33 (tetratricopeptide repeat domain 33)
- SUMF2 (sulfatase modifying factor 2)
- DVL2 (dishevelled segment polarity protein 2)
- ABCA7 (ATP binding cassette subfamily A member 7)
- H2BC12 (H2B clustered histone 12)
- H2AC12 (H2A clustered histone 12)
- PRRT2 (proline rich transmembrane protein 2)
- RIT1 (Ras like without CAAX 1)
- SNAPC5 (small nuclear RNA activating complex polypeptide 5)
- MOV10 (Mov10 RNA helicase)
- H2BC18 (H2B clustered histone 18)
- SECISBP2 (SECIS binding protein 2)
- H4C11 (H4 clustered histone 11)
- SRRT (serrate, RNA effector molecule)
- H1-2 (H1.2 linker histone, cluster member)
- C18orf32 (chromosome 18 open reading frame 32)
- H3C2 (H3 clustered histone 2)
- CHMP2A (charged multivesicular body protein 2A)
- TLCD1 (TLC domain containing 1)
- NPAS4 (neuronal PAS domain protein 4)
- H3C13 (H3 clustered histone 13)
- H2BC5 (H2B clustered histone 5)
- H1-4 (H1.4 linker histone, cluster member)
- H3-7 (H3.7 histone (putative))
- KLHL11 (kelch like family member 11)
- HSPA5 (heat shock protein family A (Hsp70) member 5)
- H4C3 (H4 clustered histone 3)
- H2AC19 (H2A clustered histone 19)
- H2AC18 (H2A clustered histone 18)
- DAPK3 (death associated protein kinase 3)
- H2BC4 (H2B clustered histone 4)
- H2AC6 (H2A clustered histone 6)
- THBS1 (thrombospondin 1)
- MRPS28 (mitochondrial ribosomal protein S28)
- NOP16 (NOP16 nucleolar protein)
- HIGD2A (HIG1 hypoxia inducible domain family member 2A)
- TRIM37 (tripartite motif containing 37)
- H1-5 (H1.5 linker histone, cluster member)
- ZC3H10 (zinc finger CCCH-type containing 10)
- H2BC11 (H2B clustered histone 11)
- H2AC11 (H2A clustered histone 11)
- PRDX1 (peroxiredoxin 1)
- GRAMD2A (GRAM domain containing 2A)
- H2AC16 (H2A clustered histone 16)
- H3C15 (H3 clustered histone 15)
- H3C14 (H3 clustered histone 14)
- H4C8 (H4 clustered histone 8)
- H4C2 (H4 clustered histone 2)
- AKAP8 (A-kinase anchoring protein 8)
- MSH4 (mutS homolog 4)
- CSNK1G1 (casein kinase 1 gamma 1)
- H4C1 (H4 clustered histone 1)
- H3C1 (H3 clustered histone 1)
- RNASEH1 (ribonuclease H1)
- EDC4 (enhancer of mRNA decapping 4)
- NDUFS3 (NADH:ubiquinone oxidoreductase core subunit S3)
- KBTBD4 (kelch repeat and BTB domain containing 4)
- SLC7A11 (solute carrier family 7 member 11)
- GABARAP (GABA type A receptor-associated protein)
